Organism: Homo sapiens
Source: miEAA, TransmiR Transcription factors precursor

microRNAs (1):
- hsa-mir-9-3

microRNA set: DLX5
